microRNA set: mir-329
Organism: Homo sapiens
Source: miEAA, miRBase Family precursor

microRNAs (4):
- hsa-mir-495
- hsa-mir-329-1
- hsa-mir-543
- hsa-mir-329-2
